Cholinergic receptor unspecific (CHR)
Therapeutic Target Database, successful target



Drugs by highest clinical status
Approved: Cisatracurium (antagonist)
Phase 3: Sofpironium bromide (antagonist)
